GO term: oxygen transport
Species: Homo sapiens
Database: Gene Ontology annotations
Description: The directed movement of oxygen (O2) into, out of or within a cell, or between cells, by means of some agent such as a transporter or pore.
Identifier: GO:0015671
Parent terms: is a gas transport
Aspect: biological process
Evidence codes: IBA biological aspect of ancestor; IDA direct assay; IEA electronic annotation; IMP mutant phenotype; NAS non-traceable author statement; TAS traceable author statement

Genes annotated directly (13):
- CYGB (cytoglobin): involved in, NAS PMID:11919282; IEA
- HBA1 (hemoglobin subunit alpha 1): involved in, IDA PMID:11159543; IDA PMID:11307949; IMP PMID:7518430; TAS PMID:7518430; 3 more
- HBB (hemoglobin subunit beta): involved in, IDA PMID:11159543; NAS PMID:11747442; NAS PMID:1301199; TAS PMID:1540659; 4 more
- HBD (hemoglobin subunit delta): involved in, IDA PMID:11307949; IEA; IBA
- HBE1 (hemoglobin subunit epsilon 1): involved in, IDA PMID:11159543; IEA; IBA
- HBG1 (hemoglobin subunit gamma 1): involved in, IDA PMID:22096240; IDA PMID:7543751; NAS PMID:881729; IEA; 1 more
- HBG2 (hemoglobin subunit gamma 2): involved in, IDA PMID:19065339; IDA PMID:7543751; NAS PMID:881729; IEA; 1 more
- HBM (hemoglobin subunit mu): involved in, IEA; IBA
- HBQ1 (hemoglobin subunit theta 1): involved in, TAS PMID:7555018; IEA; IBA
- HBZ (hemoglobin subunit zeta): involved in, IDA PMID:11159543; IDA PMID:7543751; IEA; IBA
- IPCEF1 (interaction protein for cytohesin exchange factors 1): involved in, NAS PMID:11919282
- MB (myoglobin): involved in, IEA; IBA
- NGB (neuroglobin): involved in, NAS PMID:11029004; IBA

Complexes and other annotated entities (10):
- Embryonic hemoglobin Gower-1 complex: involved in, IDA PMID:11159543
- Hemoglobin E complex: involved in, IDA PMID:11159543
- Hemoglobin HbA complex: involved in, IMP PMID:7518430
- Hemoglobin HbA2 complex: involved in, IDA PMID:11307949
- Hemoglobin HbF Variant 1 complex: involved in, NAS PMID:881729
- Hemoglobin HbF Variant 2 complex: involved in, NAS PMID:881729
- Hemoglobin HbH complex: involved in, NAS PMID:8114096
- Hemoglobin Portland-1 Variant 1 complex: involved in, IDA PMID:7543751
- Hemoglobin Portland-1 Variant 2 complex: involved in, IDA PMID:7543751
- Hemoglobin Portland-2 complex: involved in, IDA PMID:11159543
